Organism: Homo sapiens
Source: ChEA3 tissue library, upper GI
Content: genes co-expressed with the factor in samples of this tissue

Co-expressed genes (300):
MTCYBP12, RP11-433A19.2, RPL7AP28, NPIPB7, CFAP53P1, RP11-312A15.3, RANP4, INTS4, RP11-874G11.1, RP11-463D19.2, RPL7P38, RP11-925D8.1, RPL36AP48, TMEM81, RP11-1021N1.1, EXOC3L1, LUZP2, ASMT, LRTM3, RP11-91I11.1, TOMM22P5, PSMC1P5, RP4-800M22.1, RP11-271K11.5, SCAND1,
TUBB4AP1, CCNB3, SMARCE1P2, DNAJC24, RP11-1415C14.3, RP11-385D13.1, AC118758.1, ACTG1P21, CYP4F30P, ZNF580, MAP1LC3A, LAMTOR4, RP11-530A18.1, AC010733.5, AKR1B1P7, RPL21P47, ZNF16, RP11-351O1.3, LRRN2, ARL4D, HMGB1P4, DAP3P1, FGD5P1, GRIK2, PCDHA14,
ZNF726, CDH9, PIRT, CTB-50E14.5, CARF, GPR3, NONOP2, RP11-1212A22.7, RP11-289K10.1, OFD1P6Y, SEPTIN12, OSCAR, HMSD, RORB, CHMP2A, USP26, CNTFR, CSNK1A1L, MTND4P15, MYEF2, TRNAU1AP, PHYHIPL, XRRA1, SAMM50, NFU1P2,
SEPTIN7P9, MESP1, SUPT20HL1, AC016549.1, NOL4, RP11-124G5.1, C19orf47, ZSCAN21, SNAP25, CAMK1G, IGHVII-20-3, TUSC1, HMGB1P28, PTH2R, LOXL1, SPTBN4, MTG1, PGPEP1L, RAB17, SPATA18, TBC1D30, RPS7P4, AK5, CTB-134H23.2, RMDN2,
PPIAL4F, RAB6D, GS1-111G14.1, LSM12P1, CXXC4, SUMO2, SRSF10P1, FHL3, RP11-475E11.9, AC017080.1, NENF, SRSF7, ECI1, IFT20, RND2, WRAP73, STRCP1, KPTN, RP11-715I4.1, SORCS3, SLC25A41, CD200, CNTNAP4, EEF1AKMT2, CCDC171,
COQ6, ACHE, MEIS1, CNOT6, SYT1, DIRAS2, SCG2, AC011380.8, MATN1, SLC4A5, MLLT11, SGIP1, NDUFB7, SAMD14, PPP1R1C, RP4-800G7.2, C11orf96, KCNMB4, HSD17B10, MRPL18, CLEC12B, RPL36P4, CEP97, PRORY, RPL17P49,
RP11-475I24.1, KCNH1, ABCA3, ZFPL1, AC018738.2, EPHA5, PMCHL1, SACK1E, NDUFAF2, MYT1, PPM1E, RP1-292B18.1, RPS29P6, DNAJB1, TRIM26BP, PPP1R3E, VSTM2L, RP11-203I2.2, ARSD, RTN1, RP11-247I13.3, APOBEC2, ATP5PF, BRSK2, RPL21P129,
CCDC71L, RP3-514P16.1, MAP2K4P1, ATP6V1G2, TLX3, TPM4P1, NPPA, RABAC1, C1orf52, TAOK3, DPY19L2P1, RP11-423E7.1, MTND1P32, TIMM22, DGAT1, PEBP4, USP51, ATP5F1C, STK32B, CTB-33G10.1, NOL7, GCK, AC131263.1, C1orf74, LY75,
PTPMT1, RPL12P14, UNC79, ZNF3, COXFA4, SWSAP1, CBX3P1, RP11-793H13.10, KCTD1, CEP89, TBC1D25, ARL10, FKBP3, ZC2HC1A, CTB-95D12.1, RPL35AP15, ARHGDIG, FBXO6, MARCHF11, ABHD14A, DCX, STARD6, NDUFB6, DNAJC21, CCDC74BP1,
RAB1A, SLC35A5, RPL17P26, PET100, RPS15AP17, NETO1, B3GALT2, TUBB2B, SNX29P1, MRPS18B, SHISA3, VRTN, SCN8A, CR392000.1, TMEM14A, AL138479.3, RWDD2A, EPHB6, SCG5, NDUFB11, TRIM32, ZNF704, JMJD7, NYAP2, DLGAP2,
NDUFA9, FRS2, NPPC, INO80B, JADE3, DCC, ASPDH, BMS1P22, ACYP2, SMAP1, CLASP2, BEX3, CELF3, HMGN1P20, RP11-507M3.1, ALKBH7, UBTFL8, NOVA1, LSMEM1, TFIP11, ZNF148, ZNF521, PSMD8, PLPPR5, CHST9,
RAB3C, ZHX1-C8orf76, SYN1, PALM, NACA2, RRN3P2, SVOP, RP11-365F18.3, C1QTNF3, HUNK, ARL3, IFT25, TRIM68, ABC7-42404400C24.1, CDC42EP2, MOAP1, SPSB4, ZDHHC8BP, KCND2, PBX3, HOXB3, H3-3A, AC007192.4, RPS27P25, FRMD8P1

Transcription factor: ZNF771 (zinc finger protein 771)
